Organism: Homo sapiens
Source: Harmonizome dataset Pathway Commons Protein-Protein Interactions
Set type: interacting protein
Association: protein-protein associations from low-throughput or high-throughput protein-protein interaction data
Measurement: association by data aggregation

Genes (23):
CBR3 CHMP6 EIF3A EIF3B EIF3C EIF3D EIF3G EIF3H EIF3I EIF4G1 ELAVL1 GNA13 GNAL LRP1 PKLR PPP2CA PRRC2B RIMBP2 SEC63 TOR1AIP2 UBC USP3 WDTC1

Set: NXN
nucleoredoxin.  (NCBI Entrez Gene Database, 64359)
Link: http://www.ncbi.nlm.nih.gov/gene/64359
